Organism: Homo sapiens
Source: miEAA, GO Annotations indirect mature

microRNAs (200):
hsa-let-7a-3p, hsa-let-7b-3p, hsa-let-7f-1-3p, hsa-let-7f-2-3p, hsa-miR-106a-5p, hsa-miR-106b-5p, hsa-miR-1185-1-3p, hsa-miR-1185-2-3p, hsa-miR-1225-3p, hsa-miR-1228-5p, hsa-miR-1233-3p, hsa-miR-1252-5p, hsa-miR-1255a, hsa-miR-1255b-5p, hsa-miR-127-5p, hsa-miR-1270, hsa-miR-1273h-5p, hsa-miR-1278, hsa-miR-1297, hsa-miR-1305, hsa-miR-1322, hsa-miR-1324, hsa-miR-143-3p, hsa-miR-145-5p, hsa-miR-149-3p,
hsa-miR-17-5p, hsa-miR-185-5p, hsa-miR-18b-5p, hsa-miR-192-3p, hsa-miR-200c-5p, hsa-miR-202-3p, hsa-miR-205-3p, hsa-miR-2052, hsa-miR-208a-3p, hsa-miR-208b-3p, hsa-miR-20a-5p, hsa-miR-20b-5p, hsa-miR-2113, hsa-miR-218-5p, hsa-miR-221-3p, hsa-miR-222-3p, hsa-miR-223-3p, hsa-miR-224-3p, hsa-miR-25-3p, hsa-miR-26a-5p, hsa-miR-26b-5p, hsa-miR-29a-3p, hsa-miR-29b-3p, hsa-miR-29c-3p, hsa-miR-300,
hsa-miR-30b-3p, hsa-miR-3117-5p, hsa-miR-3125, hsa-miR-3145-5p, hsa-miR-3190-5p, hsa-miR-32-5p, hsa-miR-330-3p, hsa-miR-335-3p, hsa-miR-335-5p, hsa-miR-339-5p, hsa-miR-340-5p, hsa-miR-3606-5p, hsa-miR-3609, hsa-miR-3614-5p, hsa-miR-3617-5p, hsa-miR-3620-3p, hsa-miR-363-3p, hsa-miR-3658, hsa-miR-3662, hsa-miR-367-3p, hsa-miR-3689a-3p, hsa-miR-3689b-3p, hsa-miR-3689c, hsa-miR-3692-3p, hsa-miR-376c-3p,
hsa-miR-381-3p, hsa-miR-3916, hsa-miR-3926, hsa-miR-3929, hsa-miR-410-3p, hsa-miR-425-5p, hsa-miR-4266, hsa-miR-4269, hsa-miR-4272, hsa-miR-4282, hsa-miR-4306, hsa-miR-4307, hsa-miR-432-5p, hsa-miR-4433a-3p, hsa-miR-4433b-3p, hsa-miR-4465, hsa-miR-4470, hsa-miR-4486, hsa-miR-4504, hsa-miR-4514, hsa-miR-4531, hsa-miR-4537, hsa-miR-4635, hsa-miR-4644, hsa-miR-4649-5p,
hsa-miR-4666a-3p, hsa-miR-4683, hsa-miR-4692, hsa-miR-4694-3p, hsa-miR-4697-3p, hsa-miR-4711-3p, hsa-miR-4728-5p, hsa-miR-4729, hsa-miR-4742-5p, hsa-miR-4776-3p, hsa-miR-4786-5p, hsa-miR-4789-5p, hsa-miR-4793-3p, hsa-miR-4797-5p, hsa-miR-483-3p, hsa-miR-484, hsa-miR-496, hsa-miR-499a-5p, hsa-miR-500a-3p, hsa-miR-5010-3p, hsa-miR-504-5p, hsa-miR-508-5p, hsa-miR-5192, hsa-miR-519d-3p, hsa-miR-522-3p,
hsa-miR-526b-3p, hsa-miR-526b-5p, hsa-miR-541-3p, hsa-miR-542-3p, hsa-miR-548ah-5p, hsa-miR-548at-5p, hsa-miR-548s, hsa-miR-550a-3p, hsa-miR-552-5p, hsa-miR-556-5p, hsa-miR-5580-3p, hsa-miR-561-3p, hsa-miR-5680, hsa-miR-5682, hsa-miR-5696, hsa-miR-571, hsa-miR-579-3p, hsa-miR-590-3p, hsa-miR-605-5p, hsa-miR-6074, hsa-miR-6089, hsa-miR-610, hsa-miR-6126, hsa-miR-6134, hsa-miR-620,
hsa-miR-641, hsa-miR-6499-3p, hsa-miR-6500-3p, hsa-miR-6502-3p, hsa-miR-6505-5p, hsa-miR-6508-5p, hsa-miR-651-3p, hsa-miR-6512-3p, hsa-miR-6516-5p, hsa-miR-654-5p, hsa-miR-656-3p, hsa-miR-661, hsa-miR-664b-3p, hsa-miR-6715b-5p, hsa-miR-6720-5p, hsa-miR-6729-5p, hsa-miR-6758-3p, hsa-miR-6779-5p, hsa-miR-6780a-5p, hsa-miR-6785-5p, hsa-miR-6799-5p, hsa-miR-6808-3p, hsa-miR-6817-3p, hsa-miR-6849-3p, hsa-miR-6859-5p,
hsa-miR-6864-5p, hsa-miR-6865-3p, hsa-miR-6871-3p, hsa-miR-6873-3p, hsa-miR-6879-3p, hsa-miR-6883-5p, hsa-miR-6888-5p, hsa-miR-7106-5p, hsa-miR-7110-3p, hsa-miR-758-3p, hsa-miR-766-3p, hsa-miR-767-5p, hsa-miR-7703, hsa-miR-7843-3p, hsa-miR-7850-5p, hsa-miR-8055, hsa-miR-8067, hsa-miR-92a-3p, hsa-miR-92b-3p, hsa-miR-93-5p, hsa-miR-935, hsa-miR-939-3p, hsa-miR-944, hsa-miR-95-5p, hsa-miR-98-3p

microRNA set: cell cycle (GO:0007049)
